RAJI
Homo sapiens, Harmonizome dataset CCLE Cell Line Gene CNV Profiles

Set type: cell line
Association: gene-cell line associations by copy number variation of gene across cell lines
Measurement: copy number variation by microarray

High copy number (167):
COL12A1, LOC100506804, CDC50A, COX7A2, FILIP1, IMPG1, CD109, EEF1A1, OOEP, KHDC3L, DDX43, CGAS, MTO1, KHDC1, SLC17A5, KHDC1L, DPPA5, KCNQ5-AS1, SENP6, MYO6, KCNQ5, BCL11B, OGFRL1, RIMS1, MIR4282,
MIR30A, MIR30C2, LINC00472, SMAP1, B3GAT2, MST1L, ZDHHC18, PIGV, SFN, SLC9A1, RPA2, ARID1A, GPATCH3, GPN2, FAM76A, PPP1R8, STX12, SCARNA1, IFI6, PTAFR, RNU11, GMEB1, NR0B2, MIR1976, RPS6KA1,
SMPDL3B, THEMIS2, NUDC, KDF1, FGR, XKR8, SNORD99, SNORA61, SNORA44, SNORA16A, SNHG12, RAB42, DNAJC8, HMGN2, TAF12, YTHDF2, MED18, PHACTR4, OPRD1, TRNP1, TENT5B, TRNAU1AP, SNHG3, RCC1, AHDC1,
ATP5IF1, SESN2, DHDDS, LIN28A, TMEM200B, SRSF4, EPB41, WDTC1, PDIK1L, RPL21P28, LDLRAP1, TRIM63, SLC30A2, EXTL1, MAN1C1, EYA3, MTFR1L, LOC646471, SELENON, AUNIP, PAQR7, FAM110D, ZNF593, CD52, SH3BGRL3,
CATSPER4, CNKSR1, CEP85, UBXN11, CRYBG2, MIR3917, STMN1, PAFAH2, ZNF683, RUNX3, LOC644961, MACO1, PTPRU, HTR1D, CLIC4, ID3, E2F2, CD164L2, FCN3, SYTL1, MAP3K6, TMEM222, GPR3, EPHA8, MIR4684,
MECR, MIR4253, EPHB2, C1QC, C1QB, C1QA, ALPL, TEX46, MIR3115, RPL11, ELOA, KDM1A, ELOA-AS1, IFNLR1, IL22RA1, HMGCL, GALE, PITHD1, LYPLA2, FUCA1, LUZP1, MDS2, MIR378F, WNT4, CNR2,
NIPAL3, RCAN3, STPG1, RCAN3AS, GRHL3, LOC284632, HNRNPR, ZBTB40, RAP1GAP, TCEA3, ASAP3, SRRM1, ZNF436-AS1, ZNF436, ECE1, LOC100506801, USP48

Low copy number (80):
ZFP69, RUSF1, CLCN6, STXBP5-AS1, OR1D5, SLC26A4, E2F6, TOP3A, KLHL7, TRIM64C, LHFPL6, VPS16, UCMA, PEX14, SEPHS1, TNIP3, TMEM50A, LGR5, GALNT16, SPMIP7, TBC1D3P5, TMLHE, CCDC178, KCNQ3, MGLL,
IPO11, PGAP1, TENM1, CAP2, PCDH15, ADORA2A-AS1, ZNF148, C11orf65, EML6, MLXIPL, BCL7B, TBL2, FKBP6, FZD9, TRIM50, NSUN5, VPS37D, METTL27, CLDN4, ABHD11, BICDL3P, CLDN3, TMEM270, PLXDC2, LIMK1,
GTF2IRD1, EIF4H, LAT2, MIR590, ELN, STX1A, DNAJC30, MIR4284, BUD23, BAZ1B, UNC13C, ZNF385B, ARHGAP15, RFC2, SASH1, GTF2I, CLIP2, ANKRD30BP2, QRFPR, GPR39, DIAPH2, GCLC, STMND1, LINC01060, EPHB1,
PSG11, PSG2, RPS6KA2, LINC00662, PRKG1
